# hsa-miR-491-5p

Organism: Homo sapiens
Source: Harmonizome dataset TargetScan Predicted Conserved microRNA Targets
Set type: microRNA
Association: target gene-microRNA associations predicted using conserved miRNA seed sequences
Measurement: association by computational motif search

Genes (168):
LRFN1, DIS3, KAT7, KCNT2, RABIF, TMEM35A, CSTF2T, DNAJA2, PDGFRA, SEMA4G, BCL6B, ZNF644, PAIP2B, AMD1, MYL9, EHD2, DNAJB5, NIPAL2, GLYAT, HASPIN, TCF7, IQGAP3, SPIB, NFIB, SRGAP3,
EIF5B, IGSF9B, APPBP2, CSMD2, ASB13, GALNT2, MARCKS, SHOC2, CIDEC, PGBD5, DERL3, RASL10B, ELOVL1, KAT8, SYNDIG1L, ARF3, POGK, CSRNP2, VTI1A, FADS2, ELN, EPB41L1, GAL3ST3, CREB3L2, USP20,
INO80D, HYCC2, MEX3A, ALS2CL, MMP25, DOK4, ZBTB40, MOCS1, PTPN11, COL26A1, SLC30A3, RTF1, USP13, STK4, BCL2L2, GDAP2, RSBN1, APH1A, SYN1, DMWD, DRC4, LIMK1, SCN4B, B4GALT5, SHANK3,
PTGS1, MBD6, POMT2, MYT1L, RD3, ELAVL3, CEP170B, CYP26B1, DMPK, GIT1, MIDEAS, ZBTB8A, AMOTL1, TMEM132B, ZSWIM5, CAPN5, PDLIM2, NFKBID, CA7, PRR3, GIPC1, ERF, MYO15A, SRCAP, EFNA3,
EMX1, PDE1B, VWA1, ZBTB4, SLC35F6, SHISA6, MAP1A, CCL22, PAPOLG, ZC3H7B, FBXO41, CHD3, MSI1, PIP4K2B, NGFR, NCBP3, PTMS, IGF2BP1, NRARP, C2CD2L, SZRD1, ZNF609, LMAN2, PXN, GTPBP2,
PCBP2, ATXN7L3, MN1, PADI2, BNC2, CBLN3, CPLX2, SMARCD1, MED29, CDK5R2, SAP30BP, MED1, ANKRD52, RPRD2, SYNGAP1, TSHZ2, FAM222B, GPD1, CSNK1G1, BACH2, CTIF, PBX2, TRIM67, HAP1, IL6R,
GTPBP1, PHC3, TNRC6B, FOXP4, VPS53, RAP1GAP2, PPARGC1B, RIMBP2, MARCHF3, SYT7, KIAA1755, N4BP3, NFASC, NUDCD3, SYT2, DDHD1, SZT2, CRTC1

Link: http://www.targetscan.org/cgi-bin/targetscan/vert_70/targetscan.cgi?mirg=hsa-miR-491-5p
